Disease: T cell deficiency
Species: Rattus norvegicus
Database: Rat Genome Database disease ontology annotations
Description: A primary immunodeficiency disease that is characterized by decreased numbers of circulating or functioning T cells.
Identifier: DOID:11200
Synonyms: T-cell Immunodeficiency; T-lymphocyte deficiency; T-lymphocyte immunodeficiency
Parent terms: is a primary immunodeficiency disease
Child terms with annotated genes: immunodeficiency 86 (1); immunodeficiency 87 (1); immunodeficiency 116 (1); immunodeficiency 123 (1); immunodeficiency 129 (1); immunodeficiency 130 with HPV-related verrucosis (1); immunodeficiency 25 (1); immunodeficiency 48 (1); immunodeficiency 11B (1); immunodeficiency 17 (1); immunodeficiency 9 (1); immunodeficiency 49 (1); immunodeficiency 52 (1); immunodeficiency 13 (1); X-Linked immunodeficiency 74 (1); immunodeficiency 79 (1); Nezelof syndrome (1)
Evidence codes: ISO sequence orthology

Genes annotated directly (1):
- Foxn1 (forkhead box N1): ISO from ClinVar PMID:10206641

Further genes annotated to more specific terms (16):
Bcl11b Card11 Cd247 Cd28 Cd3g Cd4 Cd8a Def6 Il7 Lat Orai1 Rhoh Sppl2a Tlr7 Unc119 Zap70
